agenesis of corpus callosum, cardiac, ocular, and genital syndrome
Homo sapiens, Rat Genome Database disease ontology annotations

A syndrome that is characterized by global developmental delay and/or intellectual disability, corpus callosum agenesis or hypoplasia, craniofacial dysmorphisms, and ocular, cardiac, and genital anomalies and that has material basis in heterozygous mutation in the CDH2 gene on chromosome 18q12.

Identifier: DOID:0080948
Synonyms: ACOGS
Parent terms: is a heart disease; is a reproductive system disease; is a syndrome; is a eye disease; is a Agenesis of Corpus Callosum
Evidence codes: IAGP association of genotype and phenotype

Genes annotated directly (1):
- CDH2 (cadherin 2): IAGP from ClinVar; IAGP from OMIM; IAGP from ClinVar PMID:16199547; 2 more
